Organism: Gallus gallus
Source: Gene Ontology annotations
Aspect: molecular function
Evidence codes: IBA biological aspect of ancestor; IEA electronic annotation; ISS sequence or structural similarity

Genes annotated directly (5):
- IGF2BP3 (insulin like growth factor 2 mRNA binding protein 3): enables, IEA; ISS
- IGF2BP1 (insulin like growth factor 2 mRNA binding protein 1): enables, IEA; ISS
- YTHDF2 (YTH domain family, member 2): enables, IBA; IEA
- YTHDC1 (YTH domain containing 1): enables, IBA; IEA
- YTHDF3 (YTH N6-methyladenosine RNA binding protein 3): enables, IBA; IEA

Genes annotated directly: enables, IEA (5):
FMR1, IGF2BP2, RBM33, YTHDC2, YTHDF1

GO term: N6-methyladenosine-containing RNA reader activity
A protein adaptor that recognizes and binds an RNA molecule modified by N6-methyladenosine (m6A), a modification present at internal sites of mRNAs and some non-coding RNAs.
Identifier: GO:1990247
Parent terms: is a protein-RNA adaptor activity
